# 4-alpha-glucanotransferase activity

Organism: Bos taurus
Source: Gene Ontology annotations
Aspect: molecular function
Evidence codes: IBA biological aspect of ancestor; IEA electronic annotation

Catalysis of the transfer of a segment of a (1->4)-alpha-D-glucan to a new 4-position in an acceptor, which may be glucose or (1->4)-alpha-D-glucan.

Genes annotated directly (1):
- AGL (amylo-alpha-1, 6-glucosidase, 4-alpha-glucanotransferase): enables, IEA; IBA

Identifier: GO:0004134
Parent terms: is a hexosyltransferase activity
